# platelet-derived growth factor beta-receptor activity

Organism: Canis lupus familiaris
Source: Gene Ontology annotations
Aspect: molecular function
Evidence codes: IBA biological aspect of ancestor; IEA electronic annotation; ISS sequence or structural similarity

Combining with platelet-derived growth factor isoform PDGF-BB or PDGF-AB to initiate a change in cell activity.

Genes annotated directly (1):
- PDGFRB (platelet derived growth factor receptor beta): enables, IEA; IBA; ISS

Identifier: GO:0005019
Synonyms: PDGF beta-receptor activity
Parent terms: is a platelet-derived growth factor receptor activity
